Organism: Homo sapiens
Source: Probes & Drugs

Targets (7):
- ALDH1A1 (aldehyde dehydrogenase 1 family member A1): biochemical pActivity 4.4
- BLM (BLM RecQ like helicase): biochemical pActivity 4.2
- GMNN (geminin DNA replication inhibitor): biochemical pActivity 5.5
- IMPA1 (inositol monophosphatase 1): biochemical pActivity 4.55
- KDM4E (lysine demethylase 4E): biochemical pActivity 4.45
- LMNA (lamin A/C): biochemical pActivity 5.4
- PMP22 (peripheral myelin protein 22): biochemical pActivity 4.37

Compound: SB 205384
